SNRPD2 (Homo sapiens): relations recorded in curated interaction databases

SNRPD2 interacts with AAR2 (BioGRID) [PMID 28515276, 35271311]; ABCC6 (BioGRID) [PMID 29704455]; ADRM1 (BioGRID) [PMID 35831314]; AGO4 (IntAct) [PMID 19167051]; AGR2 (BioGRID) [PMID 30575818]; AHCY (BioGRID) [PMID 35831314]; AIMP1 (BioGRID) [PMID 35831314]; AKAP7 (BioGRID) [PMID 35271311]; ALYREF (IntAct/BioGRID) [PMID 30833792]; AMOTL2 (IntAct/BioGRID) [PMID 24255178]; AQR (IntAct) [PMID 28502770]; AR (BIND) [PMID 16137620]; ARIH2 (BioGRID) [PMID 31253590]; ARMC7 (IntAct) [PMID 33509932]; ARRB2 (IntAct/BioGRID) [PMID 17620599]; ASXL2 (BioGRID) [PMID 36180891]; ASXL3 (BioGRID) [PMID 36180891]; ATF1 (BioGRID) [PMID 25192599, 29884807, 35271311]; ATF2 (BIND) [PMID 15546613]; ATXN1 (IntAct) [PMID 32814053]; ATXN3 (BioGRID) [PMID 30455355]; BAP1 (BioGRID) [PMID 35446349]; BCAS2 (IntAct) [PMID 28502770]; BIRC3 (BioGRID) [PMID 30948266]; BLVRA (BIND) [PMID 16137620].
SNRPD2 interacts with BMI1 (IntAct) [PMID 34316702]; BRD2 (BioGRID) [PMID 30554943]; BTF3 (BioGRID) [PMID 33644029]; BUD13 (IntAct) [PMID 33509932]; BUD31 (IntAct) [PMID 28502770]; BZW1 (BioGRID) [PMID 35831314]; CAD (BioGRID) [PMID 35831314]; CAND1 (IntAct/BioGRID) [PMID 21145461]; CAPZB (BioGRID) [PMID 35271311]; CARM1 (BIND) [PMID 16137620]; CASC3 (IntAct) [PMID 28502770]; CCDC6 (BioGRID) [PMID 35831314]; CCDC97 (BioGRID) [PMID 33961781]; CCNF (BioGRID) [PMID 33729478, 36114006]; CD2BP2 (IntAct/BioGRID) [PMID 28514442, 33961781, 35271311]; CDC40 (IntAct) [PMID 28502770]; CDC5L (IntAct/BioGRID) [PMID 11101529, 22939629, 28502770, 33509932, 35831314]; CDC6 (BIND) [PMID 16109380]; CDK2 (BioGRID) [PMID 21319273]; CDK9 (BioGRID) [PMID 26209609]; CEP63 (IntAct) [PMID 35709258]; CEP70 (IntAct/BioGRID) [PMID 25416956]; CFTR (IntAct) [PMID 31324722, 36012204]; CHD3 (BioGRID) [PMID 28977666]; CHD4 (BioGRID) [PMID 28977666].
SNRPD2 interacts with CHERP (BioGRID/HPRD) [PMID 12234937, 35831314]; CHMP5 (BioGRID) [PMID 26344197]; CINP (IntAct/BioGRID) [PMID 32296183]; CIT (BioGRID) [PMID 31586073]; CLDN11 (BIND) [PMID 15924147]; CLNS1A (IntAct/BioGRID) [PMID 11713266, 18984161, 21081503, 22365833, 25416956, 32296183 and 2 more]; CMTR2 (BioGRID) [PMID 35271311]; CNBP (BioGRID) [PMID 35831314]; COIL (BioGRID) [PMID 34079125]; COPS5 (IntAct/BioGRID) [PMID 21145461]; COPS6 (IntAct) [PMID 21145461]; CPSF6 (BioGRID) [PMID 35271311]; CREBBP (BIND) [PMID 15829968]; CRIPT (IntAct) [PMID 33509932]; CRLF3 (IntAct/BioGRID) [PMID 24255178]; CRNKL1 (IntAct/BioGRID) [PMID 26344197, 28502770, 33509932]; CSDE1 (BioGRID) [PMID 35831314]; CTBP1 (IntAct) [PMID 31041561]; CTNNB1 (BIND/BioGRID) [PMID 15829968, 27684187]; CUL1 (IntAct/BioGRID) [PMID 21145461]; CUL2 (IntAct/BioGRID) [PMID 21145461]; CUL3 (IntAct/BioGRID) [PMID 21145461, 35563538]; CUL4A (IntAct) [PMID 21145461]; CUL4B (IntAct/BioGRID) [PMID 21145461, 28225217]; CUL5 (IntAct/BioGRID) [PMID 21145461].
SNRPD2 interacts with CUL7 (BioGRID) [PMID 24711643]; CWC15 (IntAct/BioGRID) [PMID 28502770, 33509932, 35831314]; CWC22 (IntAct) [PMID 28502770, 33509932]; CWC27 (IntAct) [PMID 33509932]; CYLD (BioGRID) [PMID 27591049]; DCPS (BioGRID) [PMID 29478914]; DCUN1D1 (IntAct/BioGRID) [PMID 21145461]; DDRGK1 (BioGRID) [PMID 32807901]; DDX20 (BioGRID/HPRD) [PMID 10601333, 24981860, 35271311]; DDX23 (IntAct/BioGRID) [PMID 26186194, 26344197, 28514442, 33961781, 35271311]; DDX39B (BioGRID) [PMID 35831314]; DDX41 (IntAct) [PMID 25920683]; DDX42 (BioGRID) [PMID 35271311]; DDX46 (BioGRID) [PMID 35831314]; DDX5 (BioGRID) [PMID 22939629]; DHX15 (BioGRID/HPRD) [PMID 12234937, 15146077, 22939629, 35831314]; DHX16 (IntAct) [PMID 33509932]; DHX8 (IntAct/BioGRID) [PMID 28502770, 34079125]; DMTN (IntAct/HPRD) [PMID 16169070]; DNAJA1 (BioGRID) [PMID 35831314]; DNAJC8 (BioGRID/HPRD) [PMID 12234937, 35271311, 35831314]; DOK2 (IntAct/BioGRID) [PMID 31980649]; DOT1L (BioGRID) [PMID 35850772]; DYNC1H1 (BioGRID) [PMID 35831314]; DYNC1I2 (BioGRID) [PMID 35831314].
SNRPD2 interacts with E2F4 (BIND/BioGRID) [PMID 11799067, 15525513, 15782160, 35253629]; EAPP (BioGRID) [PMID 28561026, 35271311]; ECD (BioGRID) [PMID 35271311]; EED (BioGRID) [PMID 24457600]; EEF1G (IntAct/BioGRID/HPRD) [PMID 16169070]; EFTUD2 (IntAct/BioGRID) [PMID 28502770, 28515276, 33509932, 35271311]; EGFR (BioGRID/HPRD) [PMID 12577067, 19531499]; EIF4A3 (IntAct/BioGRID) [PMID 23084401, 28502770]; ELK4 (IntAct/BioGRID) [PMID 31980649]; EN1 (IntAct/BioGRID) [PMID 35140242]; EP300 (BIND) [PMID 16137620]; ERICH1 (BioGRID) [PMID 35271311]; ESR2 (BioGRID) [PMID 29509190]; EWSR1 (BioGRID) [PMID 29884807]; EZH2 (BioGRID) [PMID 24457600]; FANCD2 (BioGRID) [PMID 31180492]; FBXW10 (HPRD) [PMID 12065586]; FLNA (BioGRID) [PMID 35831314]; FN1 (BioGRID) [PMID 19738201]; FUS (IntAct/BioGRID) [PMID 23681068, 25192599, 29884807, 35271311]; FYN (IntAct/BioGRID) [PMID 31980649]; FZR1 (BioGRID) [PMID 33306668]; GABARAP (IntAct) [PMID 20562859]; GABARAPL1 (IntAct) [PMID 20562859]; GABARAPL2 (IntAct) [PMID 20562859].
SNRPD2 interacts with GAR1 (BioGRID) [PMID 33961781]; GCN1 (BioGRID) [PMID 35831314]; GEMIN2 (IntAct/DIP/BioGRID/HPRD) [PMID 11135666, 18984161, 21816274, 24981860, 26828962, 35271311]; GEMIN4 (IntAct/BioGRID/HPRD) [PMID 10725331, 24981860, 35271311]; GEMIN5 (IntAct/BioGRID/HPRD) [PMID 11714716, 26496610, 35271311, 35831314]; GEMIN6 (BIND/IntAct/DIP/BioGRID) [PMID 11748230, 15939020, 24981860, 35271311]; GEMIN7 (BIND/BioGRID) [PMID 12065586, 24981860]; GEMIN8 (BioGRID) [PMID 24981860, 35271311]; GOLGA4 (BioGRID) [PMID 35831314]; GPATCH11 (BioGRID) [PMID 35271311]; GPKOW (IntAct) [PMID 33509932]; GRB2 (IntAct/BioGRID) [PMID 12577067]; H2BC9 (IntAct/BioGRID) [PMID 30021884]; H3C1 (BioGRID) [PMID 26527279]; H3C10 (BioGRID) [PMID 26527279]; H3C11 (BioGRID) [PMID 26527279]; H3C12 (BioGRID) [PMID 26527279]; H3C2 (BioGRID) [PMID 26527279]; H3C3 (BioGRID) [PMID 26527279]; H3C4 (BioGRID) [PMID 26527279]; H3C6 (BioGRID) [PMID 26527279]; H3C7 (BioGRID) [PMID 26527279]; H3C8 (BioGRID) [PMID 26527279]; H4C1 (BioGRID) [PMID 30804502]; H4C11 (BioGRID) [PMID 30804502].
SNRPD2 interacts with H4C12 (BioGRID) [PMID 30804502]; H4C13 (BioGRID) [PMID 30804502]; H4C14 (BioGRID) [PMID 30804502]; H4C15 (BioGRID) [PMID 30804502]; H4C16 (BioGRID) [PMID 30804502]; H4C2 (BioGRID) [PMID 30804502]; H4C3 (BioGRID) [PMID 30804502]; H4C4 (BioGRID) [PMID 30804502]; H4C5 (BioGRID) [PMID 30804502]; H4C6 (BioGRID) [PMID 30804502]; H4C8 (BioGRID) [PMID 30804502]; H4C9 (BioGRID) [PMID 30804502]; HBS1L (HPRD) [PMID 12234937]; HDAC1 (BioGRID) [PMID 35831314]; HDAC4 (BioGRID) [PMID 27684187]; HDLBP (BioGRID) [PMID 36244648]; HEXIM1 (BioGRID) [PMID 29845934]; HMG20B (BioGRID) [PMID 35831314]; HMGA1 (BIND) [PMID 15924147]; HNF4A (BIND) [PMID 14988562]; HNRNPA1 (IntAct/BioGRID) [PMID 22446626]; HNRNPF (BioGRID) [PMID 35831314]; HSPA1A (BioGRID) [PMID 32687490]; HSPA1B (BioGRID) [PMID 32687490]; HSPA5 (BioGRID) [PMID 35831314].
SNRPD2 interacts with HSPA7 (BioGRID) [PMID 32687490]; HSPA8 (BioGRID) [PMID 27684187, 35831314]; HSPD1 (BioGRID/HPRD) [PMID 12234937, 35831314]; HTATSF1 (BioGRID) [PMID 26344197, 35271311]; HTT (IntAct) [PMID 32814053]; IFIT1 (IntAct/BioGRID) [PMID 21642987]; IFIT2 (IntAct/BioGRID) [PMID 21642987]; IFIT3 (IntAct/BioGRID) [PMID 21642987]; IFITM3 (HPRD) [PMID 12234937]; IKZF1 (BioGRID) [PMID 35583604]; IKZF3 (BioGRID) [PMID 35583604]; IL7R (BioGRID) [PMID 23151878]; ILF2 (BioGRID) [PMID 35831314]; IMPDH2 (BioGRID) [PMID 35831314]; IQGAP1 (BioGRID) [PMID 35831314]; ITFG1 (BioGRID) [PMID 25437307]; ITGA4 (BioGRID) [PMID 22623428]; JUN (BIND/IntAct) [PMID 15546613, 25609649]; KAT5 (BIND/IntAct/BioGRID/HPRD) [PMID 15829968, 16169070]; KAT6A (BioGRID) [PMID 36180891]; KDM4A (IntAct/BioGRID) [PMID 24981860]; KDM4D (IntAct/BioGRID) [PMID 24981860]; KIF14 (BioGRID) [PMID 31586073]; KIF23 (BioGRID) [PMID 31586073]; LARP7 (BioGRID) [PMID 26725010, 29845934].
SNRPD2 interacts with LGALS1 (BioGRID) [PMID 35831314]; LGALS3 (BioGRID) [PMID 35831314]; LINC-PINT (IntAct) [PMID 30367041]; LMNA (BioGRID) [PMID 25948554]; LOXL2 (BioGRID) [PMID 31409639]; LRPPRC (BioGRID) [PMID 35831314]; LRRK2 (IntAct) [PMID 31046837]; LRSAM1 (IntAct) [PMID 27615052]; LSM1 (BioGRID) [PMID 22939629, 29395067]; LSM2 (BIND/IntAct/BioGRID/HPRD) [PMID 14667819, 15231747, 22365833, 29395067, 35271311]; LSM3 (BioGRID) [PMID 33961781]; LSM4 (BioGRID) [PMID 29395067, 33961781, 35271311]; LSM5 (IntAct/BioGRID) [PMID 28514442, 33961781]; LSM6 (BIND/IntAct/BioGRID/HPRD) [PMID 15231747, 22365833, 28514442, 33961781, 35271311]; LSM7 (BioGRID) [PMID 26344197, 33961781, 35271311]; LUC7L (BioGRID) [PMID 26344197]; LUC7L2 (BioGRID) [PMID 22939629, 26344197]; LUC7L3 (BioGRID) [PMID 26344197]; MAGOH (BioGRID) [PMID 23084401]; MAGOHB (IntAct) [PMID 28502770]; MAP4 (BioGRID) [PMID 35831314]; MAP4K2 (BioGRID) [PMID 32640226]; MAPRE1 (BioGRID) [PMID 22863883]; MAPT (IntAct) [PMID 26269332, 35063084]; MATR3 (BioGRID) [PMID 35831314].
SNRPD2 interacts with MBD3 (BIND) [PMID 14633992]; MCM2 (BioGRID) [PMID 25963833]; MCM5 (BIND) [PMID 16109380]; MECP2 (BIND) [PMID 14633992]; MED1 (BIND) [PMID 16137620]; MEPCE (BioGRID) [PMID 17643375, 29845934]; METTL14 (IntAct/BioGRID) [PMID 29507755]; METTL18 (BioGRID) [PMID 23349634]; MTREX (BioGRID) [PMID 22939629]; MYC (IntAct/BioGRID) [PMID 21150319, 29467282, 35013218, 36424410]; MYCN (BioGRID) [PMID 35013218]; MYH9 (BioGRID) [PMID 35831314]; NAPA (BioGRID) [PMID 35831314]; NCBP1 (IntAct/BioGRID) [PMID 32960270, 35271311]; NCBP2 (IntAct) [PMID 32960270]; NCBP3 (IntAct) [PMID 32960270]; NCDN (BioGRID) [PMID 35271311]; NCL (BioGRID) [PMID 27049334]; NCOA1 (BIND) [PMID 16137620]; NCOA2 (BIND) [PMID 16137620]; NCOA3 (BIND) [PMID 16137620]; NCSTN (BioGRID) [PMID 22939629]; NEDD8 (IntAct) [PMID 21145461]; NEK4 (IntAct/BioGRID) [PMID 25798074]; NGB (BioGRID) [PMID 31405213].
SNRPD2 interacts with NHLRC2 (BioGRID) [PMID 31594818]; NKTR (BioGRID) [PMID 35271311]; NPM1 (BioGRID) [PMID 23402259]; NR2C2 (BioGRID) [PMID 30463901]; NRG1 (HPRD) [PMID 12234937]; NUDCD2 (BioGRID) [PMID 32665550]; ONECUT1 (BIND) [PMID 14988562]; OPTN (BioGRID) [PMID 30833792]; ORC1 (BIND) [PMID 16109380]; ORC2 (BIND) [PMID 15910003, 16109380]; ORC4 (BIND) [PMID 16109380]; OS9 (BioGRID) [PMID 21988832]; P4HA1 (BioGRID) [PMID 35271311]; PAFAH1B1 (BioGRID) [PMID 22863883]; PAK4 (IntAct) [PMID 29100370]; PAN2 (BioGRID) [PMID 23398456]; PARD3B (BioGRID) [PMID 35271311]; PARP1 (BioGRID) [PMID 35013556]; PCBP1 (BioGRID) [PMID 27684187]; PCNP (BioGRID) [PMID 35271311]; PDCD7 (HPRD) [PMID 15146077]; PFN2 (BioGRID) [PMID 24981860]; PHB1 (BioGRID) [PMID 27025967]; PHF5A (IntAct/BioGRID/HPRD) [PMID 12234937, 33509932, 33961781, 35831314]; PIH1D1 (BioGRID) [PMID 28515276].
SNRPD2 interacts with PLEKHA4 (BioGRID) [PMID 31091453]; PLRG1 (IntAct/BioGRID) [PMID 26344197, 28502770, 33509932, 35831314]; PNN (BioGRID) [PMID 35271311]; POLR2A (BIND/BioGRID) [PMID 15899964, 29884807]; PPIE (BioGRID) [PMID 27684187]; PPIH (BioGRID) [PMID 35271311]; PPIL1 (IntAct) [PMID 28502770]; PPIL2 (IntAct) [PMID 33509932]; PPP1CA (BioGRID) [PMID 35831314]; PPP1CC (BioGRID) [PMID 22863883]; PPP2R1A (BioGRID) [PMID 35831314]; PPP2R2A (BioGRID) [PMID 35831314]; PPP4R2 (BioGRID) [PMID 35271311]; PPP4R3A (BioGRID) [PMID 35271311]; PRDM7 (IntAct/BioGRID) [PMID 24981860]; PRKCZ (BioGRID) [PMID 29491746]; PRKDC (BioGRID) [PMID 35831314]; PRKN (BioGRID) [PMID 35256949]; PRKRIP1 (IntAct/BioGRID) [PMID 28502770, 35831314]; PRMT1 (BioGRID) [PMID 35831314]; PRMT5 (BioGRID) [PMID 35831314]; PRNP (BioGRID) [PMID 36543142]; PRP4K (BioGRID) [PMID 35271311]; PRPF19 (IntAct/BioGRID) [PMID 22939629, 26344197, 28502770, 35831314]; PRPF3 (IntAct/BioGRID) [PMID 22939629, 28514442, 33961781, 35271311].
SNRPD2 interacts with PRPF31 (IntAct/BioGRID) [PMID 26344197, 27173435, 35271311, 35831314]; PRPF4 (IntAct/BioGRID) [PMID 28514442, 33961781, 35271311]; PRPF6 (BioGRID) [PMID 22939629, 26344197, 35271311]; PRPF8 (IntAct/BioGRID) [PMID 22939629, 28502770, 28515276, 33509932, 34079125, 35271311 and 1 more]; PSMB5 (BioGRID) [PMID 35831314]; PSMC2 (BioGRID) [PMID 35831314]; PSMC5 (BioGRID) [PMID 35831314]; PSMD11 (BioGRID) [PMID 35831314]; PSMD13 (BioGRID) [PMID 35831314]; PSMD3 (BioGRID) [PMID 35831314]; PSME1 (BioGRID) [PMID 35831314]; PSME3 (BioGRID) [PMID 29934401]; PTPN1 (IntAct/BioGRID) [PMID 27880917]; PUF60 (BioGRID) [PMID 35831314]; RAF1 (BioGRID) [PMID 36244648]; RAN (IntAct) [PMID 29748336]; RARA (BioGRID) [PMID 23402259]; RBBP7 (BioGRID) [PMID 35831314]; RBL2 (BIND) [PMID 15525513]; RBM14 (BioGRID) [PMID 22939629, 35271311]; RBM17 (BioGRID/HPRD) [PMID 12234937, 35271311, 35831314]; RBM22 (IntAct) [PMID 28502770]; RBM39 (BioGRID) [PMID 28302793, 35271311]; RBM42 (BioGRID) [PMID 35271311]; RBM45 (IntAct/BioGRID) [PMID 26979993].
SNRPD2 interacts with RBM48 (IntAct) [PMID 33509932]; RBM8A (IntAct) [PMID 28502770]; RBMX (BioGRID) [PMID 35831314]; RBMX2 (IntAct) [PMID 33509932]; RC3H1 (BioGRID) [PMID 26170170, 30209976]; RC3H2 (BioGRID) [PMID 30209976]; RCHY1 (BioGRID) [PMID 34091597]; RECQL4 (BioGRID) [PMID 29229926]; REPIN1 (BioGRID) [PMID 22863883]; RIGI (BioGRID) [PMID 32513696]; RIOK1 (BioGRID) [PMID 21081503]; RIPK1 (IntAct/BioGRID) [PMID 31980649]; RNF113A (IntAct) [PMID 33509932]; RNF2 (BioGRID) [PMID 24457600]; RNF213 (IntAct/BioGRID) [PMID 30833792]; RNPC3 (BioGRID) [PMID 35271311]; RNU11 (BioGRID) [PMID 15146077]; RNU12 (BioGRID) [PMID 15146077]; RO60 (BioGRID) [PMID 35271311]; RUVBL1 (BIND) [PMID 15829968]; RUVBL2 (BioGRID) [PMID 35831314]; RYBP (IntAct) [PMID 34316702]; SAP18 (BioGRID) [PMID 22939629]; SART1 (BioGRID) [PMID 22939629, 26344197, 35271311]; SART3 (IntAct/BioGRID) [PMID 28514442, 35271311].
SNRPD2 interacts with SBF2 (BioGRID) [PMID 25659891]; SCNM1 (IntAct) [PMID 33509932]; SERPINB13 (BIND) [PMID 15829968]; SETD4 (IntAct/BioGRID) [PMID 24981860]; SF3A1 (BioGRID/HPRD) [PMID 12234937, 22939629, 35271311, 35831314]; SF3A2 (IntAct/BioGRID/HPRD) [PMID 12234937, 17332742, 26344197, 35271311, 35831314]; SF3A3 (BioGRID) [PMID 26344197, 35271311, 35831314]; SF3B1 (IntAct/BioGRID/HPRD) [PMID 12234937, 15146077, 22939629, 26344197, 33509932, 35271311 and 1 more]; SF3B2 (IntAct/BioGRID) [PMID 33509932, 35271311, 35831314]; SF3B3 (IntAct/BioGRID/HPRD) [PMID 12234937, 22939629, 26344197, 33509932, 35271311, 35831314]; SF3B4 (IntAct/BioGRID/HPRD) [PMID 12234937, 22939629, 33509932, 35271311, 35831314]; SF3B5 (IntAct/BioGRID/HPRD) [PMID 12234937, 33509932, 35271311, 35831314]; SF3B6 (IntAct/BioGRID/HPRD) [PMID 12234937, 15146077, 22939629, 33509932, 35271311, 35831314]; SFPQ (BioGRID) [PMID 22939629]; SKIC8 (BioGRID) [PMID 35271311]; SLC4A1AP (BioGRID) [PMID 35271311]; SLU7 (IntAct) [PMID 28502770]; SMN1 (IntAct/BioGRID/HPRD) [PMID 9323129, 10556282, 10942426, 16087681, 18984161, 19928837 and 3 more]; SMN2 (IntAct/BioGRID/HPRD) [PMID 9323129, 10556282, 10942426, 16087681, 18984161, 19928837 and 3 more]; SMNDC1 (BioGRID/HPRD) [PMID 12234937, 35831314]; SMURF1 (BioGRID) [PMID 23184937]; SNAI1 (BioGRID) [PMID 29331416]; SNIP1 (IntAct/BioGRID) [PMID 30404004, 33509932]; SNRNP200 (IntAct/BioGRID) [PMID 22939629, 26344197, 28502770, 33509932, 35271311]; SNRNP25 (BioGRID/HPRD) [PMID 15146077, 35271311].
SNRPD2 interacts with SNRNP35 (BioGRID/HPRD) [PMID 15146077, 35271311]; SNRNP40 (IntAct/BioGRID) [PMID 26186194, 28502770, 28514442, 33509932, 35271311, 37689310]; SNRNP48 (BioGRID) [PMID 35271311]; SNRNP70 (IntAct/DIP/BioGRID) [PMID 19325628, 22939629, 24981860, 26344197, 26828962, 28514442 and 4 more]; SNRPA (BioGRID) [PMID 35271311, 35831314]; SNRPA1 (IntAct/BioGRID/HPRD) [PMID 12234937, 22939629, 26186194, 26344197, 28502770, 28514442 and 3 more]; SNRPB (IntAct/DIP/BioGRID/HPRD) [PMID 12234937, 18984161, 19325628, 21516107, 22939629, 26828962 and 5 more]; SNRPB2 (IntAct/BioGRID/HPRD) [PMID 12234937, 28502770, 33961781, 35271311, 35831314]; SNRPC (IntAct/DIP/BioGRID) [PMID 19325628, 29884807, 33961781, 35271311]; SNRPD1 (BIND/IntAct/DIP/BioGRID/HPRD) [PMID 9417867, 10025403, 12234937, 15146077, 18984161, 19325628 and 10 more]; SNRPD3 (IntAct/DIP/BioGRID/HPRD) [PMID 12234937, 15146077, 18984161, 19325628, 21516107, 22939629 and 7 more]; SNRPE (BIND/IntAct/DIP/BioGRID/HPRD) [PMID 9417867, 12234937, 15146077, 18984161, 19325628, 21516107 and 11 more]; SNRPF (BIND/IntAct/DIP/BioGRID/HPRD) [PMID 9417867, 15146077, 18984161, 19325628, 21516107, 21816274 and 11 more]; SNRPG (IntAct/DIP/BioGRID/HPRD) [PMID 12234937, 15146077, 18984161, 19325628, 21516107, 21816274 and 6 more]; SNRPGP15 (IntAct) [PMID 28514442]; SNRPN (IntAct/BioGRID) [PMID 28514442, 33961781]; SNU13 (BioGRID) [PMID 35271311]; SNW1 (IntAct/BioGRID) [PMID 22939629, 26344197, 28502770, 33509932]; SOX2 (BioGRID) [PMID 34732716]; SP1 (BIND) [PMID 15838506]; SPANXN2 (IntAct/BioGRID) [PMID 32296183]; SRP14 (BioGRID) [PMID 26344197]; SRP9 (BioGRID) [PMID 35271311]; SRPK1 (BioGRID) [PMID 35271311]; SRRM1 (IntAct/BioGRID) [PMID 16159877, 33509932, 35831314].
SNRPD2 interacts with SRRM2 (IntAct/BioGRID) [PMID 16159877, 28502770, 33509932]; SRRT (BioGRID) [PMID 35271311]; SRSF1 (BioGRID/HPRD) [PMID 12234937, 35271311, 35831314]; SRSF2 (BioGRID) [PMID 35831314]; SRSF7 (BioGRID/HPRD) [PMID 15146077, 35831314]; SSB (BioGRID) [PMID 35271311]; SSRP1 (BioGRID) [PMID 35271311]; STAU1 (BioGRID) [PMID 30948266]; STRAP (IntAct/BioGRID/HPRD) [PMID 15848170, 24981860, 35271311, 35831314]; STXBP2 (HPRD) [PMID 11748230]; SUGP1 (BioGRID) [PMID 35271311]; SUPT16H (BioGRID) [PMID 22939629]; SUZ12 (BioGRID) [PMID 24457600]; SYF2 (IntAct) [PMID 28502770]; TAF1 (BIND) [PMID 15899964, 15988478]; TAF15 (BioGRID) [PMID 29884807]; TAGLN (IntAct) [PMID 32774160]; TBP (BIND) [PMID 16137620]; TFIP11 (BioGRID) [PMID 35271311]; TGS1 (BioGRID) [PMID 35271311]; THRAP3 (BioGRID) [PMID 35271311]; TIPARP (BioGRID) [PMID 35439318]; TMPO (BioGRID) [PMID 28902428]; TOP1 (BioGRID) [PMID 35271311]; TOP2A (BioGRID) [PMID 35831314].
SNRPD2 interacts with TP53 (BIND) [PMID 16009130]; TP73 (BIND) [PMID 15893728]; TRA2B (BioGRID) [PMID 35271311]; TRAP1 (HPRD) [PMID 12234937]; TRIM14 (BioGRID) [PMID 29053956]; TRIM67 (BioGRID) [PMID 36215168]; TSSC4 (IntAct/BioGRID) [PMID 26186194, 28514442, 28561026]; TTC33 (BioGRID) [PMID 35271311]; TUT1 (BioGRID) [PMID 35271311]; TXNL4A (BioGRID) [PMID 35271311]; U2AF1 (BioGRID) [PMID 22939629]; U2AF2 (BioGRID) [PMID 35831314]; U2SURP (BioGRID/HPRD) [PMID 12234937, 35831314]; UBE2M (BioGRID) [PMID 28581483]; UBL4A (BioGRID) [PMID 23246001]; UBR5 (BioGRID) [PMID 31365120]; UFL1 (BioGRID) [PMID 32807901]; UNC93B1 (IntAct/BioGRID) [PMID 30833792]; USP39 (BioGRID) [PMID 35271311]; VCAM1 (IntAct/BioGRID) [PMID 19738201, 22623428]; VTA1 (BioGRID) [PMID 35831314]; WDR5 (BioGRID) [PMID 33022573]; WDR77 (IntAct/BioGRID/HPRD) [PMID 11756452, 28977470, 35831314]; WWOX (BioGRID) [PMID 24550385]; WWP2 (BioGRID) [PMID 31048545].
SNRPD2 interacts with XAB2 (IntAct) [PMID 28502770]; XRCC5 (BIND/BioGRID) [PMID 15910003, 35831314]; YBX1 (BioGRID/HPRD) [PMID 15146077, 22939629, 35831314]; YWHAH (BioGRID) [PMID 22863883]; ZBTB2 (BioGRID) [PMID 33301849]; ZBTB38 (BioGRID) [PMID 29490077]; ZC3H18 (IntAct/BioGRID) [PMID 26344197, 29298432]; ZCCHC10 (IntAct/BioGRID) [PMID 22365833]; ZCRB1 (BioGRID) [PMID 35271311]; ZGPAT (BioGRID) [PMID 28878014]; ZRANB1 (BioGRID) [PMID 35944360]; ZRSR2 (BioGRID/HPRD) [PMID 15146077, 35271311].
SNRPD2 is in a complex with ACIN1 (CORUM) [PMID 12226669]; ALYREF (CORUM) [PMID 11991638, 12226669]; AQR (CORUM) [PMID 11991638, 12226669]; BCAS2 (CORUM) [PMID 11101529, 12226669]; BUD13 (IntAct/CORUM) [PMID 12226669, 14681455, 30765414, 31744343]; BUD31 (CORUM) [PMID 12226669]; BZW1 (CORUM) [PMID 11101529]; CACTIN (CORUM) [PMID 11991638, 12226669]; CD2BP2 (CORUM) [PMID 12226669]; CDC40 (CORUM) [PMID 11991638, 12226669]; CDC5L (CORUM) [PMID 11101529, 11991638, 12226669]; CDK12 (CORUM) [PMID 12226669]; CFAP20 (CORUM) [PMID 12226669]; CHERP (CORUM) [PMID 12234937]; CIRBP (CORUM) [PMID 12226669]; CLNS1A (CORUM) [PMID 11713266]; CPSF6 (CORUM) [PMID 12226669]; CRNKL1 (CORUM) [PMID 11991638, 12226669]; CTNNBL1 (CORUM) [PMID 12226669]; CWC15 (CORUM) [PMID 11101529, 11991638, 12226669]; CWC22 (CORUM) [PMID 11991638, 12226669]; CWC27 (CORUM) [PMID 11991638]; DDX17 (CORUM) [PMID 12226669]; DDX20 (CORUM) [PMID 10601333, 11748230, 17178713]; DDX23 (IntAct/CORUM) [PMID 11991638, 12226669, 14681455, 26912367, 30765414, 30975767].
SNRPD2 is in a complex with DDX39B (CORUM) [PMID 12226669]; DDX3X (CORUM) [PMID 12226669]; DDX41 (CORUM) [PMID 11991638, 12226669]; DDX46 (IntAct/CORUM) [PMID 12226669, 12234937, 14681455, 30765414, 31744343]; DDX5 (CORUM) [PMID 11991638, 12226669]; DHX15 (CORUM) [PMID 12226669, 12234937, 15146077]; DHX16 (CORUM) [PMID 12226669]; DHX35 (CORUM) [PMID 11991638]; DHX38 (CORUM) [PMID 11991638, 12226669]; DHX8 (CORUM) [PMID 11991638, 12226669]; DHX9 (CORUM) [PMID 12226669]; DNAJC8 (CORUM) [PMID 12226669, 12234937]; DYNC1H1 (CORUM) [PMID 11101529]; EFTUD2 (IntAct/CORUM) [PMID 11991638, 12226669, 14681455, 26912367, 30765414, 30975767]; EIF4A3 (CORUM) [PMID 11991638, 12226669]; ESS2 (CORUM) [PMID 11991638, 12226669]; FRG1 (CORUM) [PMID 11991638]; GCN1 (CORUM) [PMID 11101529]; GEMIN2 (CORUM) [PMID 9323129, 10601333, 11522829, 11748230, 17178713]; GEMIN4 (CORUM) [PMID 11522829, 11748230, 17178713]; GEMIN5 (CORUM) [PMID 11748230, 17178713]; GEMIN6 (CORUM) [PMID 11748230, 17178713]; GEMIN7 (CORUM) [PMID 11748230, 17178713]; GEMIN8 (CORUM) [PMID 17178713]; GPATCH1 (CORUM) [PMID 11991638].
SNRPD2 is in a complex with HMG20B (CORUM) [PMID 12234937]; HNRNPA1 (CORUM) [PMID 11991638]; HNRNPA2B1 (CORUM) [PMID 11991638]; HNRNPA3 (CORUM) [PMID 11991638]; HNRNPC (CORUM) [PMID 11991638]; HNRNPF (CORUM) [PMID 11991638]; HNRNPH1 (CORUM) [PMID 11991638]; HNRNPK (CORUM) [PMID 11991638]; HNRNPM (CORUM) [PMID 11991638]; HNRNPR (CORUM) [PMID 11991638]; HNRNPU (CORUM) [PMID 11991638]; HSPA8 (CORUM) [PMID 11101529]; HSPD1 (CORUM) [PMID 12234937]; HTATSF1 (IntAct/CORUM) [PMID 12226669, 14681455, 30765414, 31744343]; IGF2BP3 (CORUM) [PMID 12226669]; IK (CORUM) [PMID 12226669]; ILF2 (CORUM) [PMID 11101529]; ISY1 (CORUM) [PMID 11991638, 12226669]; LGALS1 (CORUM) [PMID 11522829]; LGALS3 (CORUM) [PMID 11522829]; LSM2 (IntAct/CORUM) [PMID 11991638, 12226669, 14681455, 26912367, 30765414, 30975767]; LSM3 (IntAct/CORUM) [PMID 11991638, 12226669, 14681455, 26912367, 30765414, 30975767]; LSM4 (IntAct/CORUM) [PMID 12226669, 14681455, 26912367, 30765414, 30975767]; LSM5 (IntAct) [PMID 14681455, 26912367, 30765414, 30975767]; LSM6 (IntAct/CORUM) [PMID 12226669, 14681455, 26912367, 30765414, 30975767].
SNRPD2 is in a complex with LSM7 (IntAct/CORUM) [PMID 12226669, 14681455, 26912367, 30765414, 30975767]; LSM8 (IntAct) [PMID 14681455, 26912367, 30765414, 30975767]; LUC7L3 (CORUM) [PMID 12226669]; MAGOH (CORUM) [PMID 11991638, 12226669]; MFAP1 (CORUM) [PMID 12226669]; MOV10 (CORUM) [PMID 12226669]; MTREX (CORUM) [PMID 11991638, 12226669]; NCBP1 (CORUM) [PMID 12226669]; NCBP2 (CORUM) [PMID 12226669]; NUDT21 (CORUM) [PMID 12226669]; PABPC1 (CORUM) [PMID 11991638, 12226669]; PAXBP1 (CORUM) [PMID 12226669]; PDCD7 (CORUM) [PMID 15146077]; PHF5A (IntAct/CORUM) [PMID 12234937, 14681455, 30765414, 31744343]; PLRG1 (CORUM) [PMID 11101529, 11991638, 12226669]; PNN (CORUM) [PMID 11991638]; PPIE (CORUM) [PMID 11991638, 12226669]; PPIH (CORUM) [PMID 12226669]; PPIL1 (CORUM) [PMID 11991638, 12226669]; PPIL2 (CORUM) [PMID 12226669]; PPIL3 (CORUM) [PMID 11991638, 12226669]; PPM1D (CORUM) [PMID 11101529]; PPM1G (CORUM) [PMID 12226669]; PPP1CA (CORUM) [PMID 11101529]; PPWD1 (CORUM) [PMID 11991638, 12226669].
SNRPD2 is in a complex with PRKDC (CORUM) [PMID 11101529]; PRKRIP1 (CORUM) [PMID 15146077]; PRMT5 (CORUM) [PMID 11713266]; PRP4K (CORUM) [PMID 11991638, 12226669]; PRPF18 (CORUM) [PMID 12226669]; PRPF19 (CORUM) [PMID 11101529, 11991638, 12226669]; PRPF3 (CORUM) [PMID 12226669]; PRPF31 (IntAct/CORUM) [PMID 12226669, 14681455, 26912367, 30765414, 30975767]; PRPF4 (IntAct/CORUM) [PMID 12226669, 14681455, 26912367, 30765414, 30975767]; PRPF40A (CORUM) [PMID 12226669]; PRPF6 (IntAct/CORUM) [PMID 11991638, 12226669, 14681455, 26912367, 30765414, 30975767]; PRPF8 (IntAct/CORUM) [PMID 11991638, 12226669, 14681455, 15146077, 26912367, 30765414 and 1 more]; PUF60 (CORUM) [PMID 12226669, 12234937]; RALY (CORUM) [PMID 11991638]; RBM15 (CORUM) [PMID 12226669]; RBM17 (CORUM) [PMID 12226669, 12234937]; RBM22 (CORUM) [PMID 11991638, 12226669]; RBM25 (CORUM) [PMID 12226669]; RBM39 (CORUM) [PMID 12226669]; RBM42 (IntAct) [PMID 14681455, 26912367, 30765414, 30975767]; RBM8A (CORUM) [PMID 11991638, 12226669]; RBMX (CORUM) [PMID 11101529, 11991638]; RBMX2 (IntAct) [PMID 14681455, 30765414, 31744343]; RNPC3 (CORUM) [PMID 15146077]; RNPS1 (CORUM) [PMID 12226669].
SNRPD2 is in a complex with SART1 (IntAct/CORUM) [PMID 11991638, 12226669, 14681455, 26912367, 30765414, 30975767]; SCAF8 (CORUM) [PMID 11101529]; SF1 (CORUM) [PMID 12226669]; SF3A1 (IntAct/CORUM) [PMID 11991638, 12226669, 12234937, 14681455, 30765414, 31744343]; SF3A2 (IntAct/CORUM) [PMID 11991638, 12226669, 12234937, 14681455, 30765414, 31744343]; SF3A3 (IntAct/CORUM) [PMID 11991638, 12226669, 12234937, 14681455, 30765414, 31744343]; SF3B1 (IntAct/CORUM) [PMID 11101529, 11991638, 12226669, 12234937, 14681455, 15146077 and 2 more]; SF3B2 (IntAct/CORUM) [PMID 11101529, 11991638, 12226669, 12234937, 14681455, 15146077 and 2 more]; SF3B3 (IntAct/CORUM) [PMID 11991638, 12226669, 12234937, 14681455, 15146077, 30765414 and 1 more]; SF3B4 (IntAct/CORUM) [PMID 11101529, 12226669, 12234937, 14681455, 15146077, 30765414 and 1 more]; SF3B5 (IntAct/CORUM) [PMID 12234937, 14681455, 15146077, 30765414, 31744343]; SF3B6 (IntAct/CORUM) [PMID 12226669, 12234937, 14681455, 15146077, 30765414, 31744343]; SFI1 (CORUM) [PMID 11101529]; SFPQ (CORUM) [PMID 11101529]; SLU7 (CORUM) [PMID 11991638, 12226669]; SMN1 (CORUM) [PMID 9323129, 10601333, 11522829, 17178713]; SMN2 (CORUM) [PMID 9323129, 10601333, 11522829, 17178713]; SMNDC1 (CORUM) [PMID 12226669, 12234937]; SMU1 (CORUM) [PMID 12226669]; SNIP1 (IntAct) [PMID 14681455, 30765414, 31744343]; SNRNP200 (IntAct/CORUM) [PMID 11991638, 12226669, 14681455, 26912367, 30765414, 30975767]; SNRNP25 (CORUM) [PMID 15146077]; SNRNP27 (IntAct/CORUM) [PMID 12226669, 14681455, 26912367, 30765414, 30975767]; SNRNP35 (CORUM) [PMID 15146077]; SNRNP40 (IntAct/CORUM) [PMID 11991638, 12226669, 14681455, 26912367, 30765414, 30975767].
SNRPD2 is in a complex with SNRNP48 (CORUM) [PMID 15146077]; SNRNP70 (IntAct/CORUM) [PMID 12226669, 14681455, 21113136, 30765414, 33677607]; SNRPA (IntAct/CORUM) [PMID 11101529, 11748230, 12226669, 14681455, 21113136, 26912367 and 3 more]; SNRPA1 (IntAct/CORUM) [PMID 11101529, 11991638, 12226669, 12234937, 14681455, 30765414 and 1 more]; SNRPB (IntAct/CORUM) [PMID 9323129, 10601333, 11713266, 11748230, 11991638, 12226669 and 11 more]; SNRPB2 (IntAct/CORUM) [PMID 11991638, 12226669, 12234937, 14681455, 30765414, 31744343]; SNRPC (IntAct/CORUM) [PMID 12226669, 14681455, 21113136, 30765414, 33677607]; SNRPD1 (IntAct/CORUM) [PMID 9323129, 10601333, 11101529, 11522829, 11713266, 11748230 and 13 more]; SNRPD3 (IntAct/CORUM) [PMID 9323129, 10601333, 11101529, 11522829, 11713266, 11748230 and 13 more]; SNRPE (IntAct/CORUM) [PMID 9323129, 10601333, 11713266, 11748230, 11991638, 12226669 and 11 more]; SNRPF (IntAct/CORUM) [PMID 10601333, 11713266, 11748230, 11991638, 12226669, 12234937 and 10 more]; SNRPG (IntAct/CORUM) [PMID 10601333, 11713266, 11748230, 11991638, 12226669, 12234937 and 10 more]; SNRPN (CORUM) [PMID 11748230]; SNU13 (IntAct/CORUM) [PMID 12226669, 14681455, 26912367, 30765414, 30975767]; SNW1 (CORUM) [PMID 11991638, 12226669]; SPEN (CORUM) [PMID 12226669]; SRRM1 (CORUM) [PMID 11101529, 11991638, 12226669]; SRRM2 (CORUM) [PMID 11991638, 12226669]; SRRT (CORUM) [PMID 12226669]; SRSF1 (CORUM) [PMID 11101529, 11991638, 12226669, 12234937]; SRSF11 (CORUM) [PMID 12226669]; SRSF2 (CORUM) [PMID 11101529, 12226669]; SRSF3 (CORUM) [PMID 12226669]; SRSF4 (CORUM) [PMID 12226669]; SRSF5 (CORUM) [PMID 12226669].
SNRPD2 is in a complex with SRSF6 (CORUM) [PMID 12226669]; SRSF7 (CORUM) [PMID 12226669, 15146077]; SRSF9 (CORUM) [PMID 12226669]; STRAP (CORUM) [PMID 17178713]; SYF2 (CORUM) [PMID 11991638, 12226669]; SYNCRIP (CORUM) [PMID 11991638]; TCERG1 (CORUM) [PMID 12226669]; TCF4 (CORUM) [PMID 11101529]; TFIP11 (CORUM) [PMID 11991638, 12226669]; THOC1 (CORUM) [PMID 12226669]; THOC2 (CORUM) [PMID 12226669]; THOC3 (CORUM) [PMID 12226669]; THOC5 (CORUM) [PMID 12226669]; THOC6 (CORUM) [PMID 12226669]; THOC7 (CORUM) [PMID 12226669]; TOE1 (CORUM) [PMID 15146077]; TOP2A (CORUM) [PMID 11101529]; TRA2B (CORUM) [PMID 12226669]; TRAP1 (CORUM) [PMID 12234937]; TRIR (CORUM) [PMID 12226669]; TXNL4A (IntAct/CORUM) [PMID 12226669, 14681455, 26912367, 30765414, 30975767]; U2AF1 (CORUM) [PMID 11991638, 12226669, 12234937]; U2AF2 (CORUM) [PMID 12226669, 12234937]; U2SURP (CORUM) [PMID 12226669, 12234937]; USP39 (IntAct/CORUM) [PMID 12226669, 14681455, 26912367, 30765414, 30975767].
SNRPD2 is in a complex with VIRMA (CORUM) [PMID 12226669]; WBP11 (CORUM) [PMID 12226669]; WDR83 (CORUM) [PMID 11991638]; WTAP (CORUM) [PMID 12226669]; XAB2 (CORUM) [PMID 11991638, 12226669]; YBX1 (CORUM) [PMID 15146077]; ZCCHC8 (CORUM) [PMID 11991638]; ZCRB1 (CORUM) [PMID 15146077]; ZMAT5 (CORUM) [PMID 15146077]; ZNF207 (CORUM) [PMID 12226669]; ZRSR2 (CORUM) [PMID 15146077].